Organism: Homo sapiens
Source: Enrichr library Rummagene transcription factors
Set type: gene sets mined from supplementary tables of open-access papers
Resource: https://rummagene.com/

Genes (124):
RORA, MDFIC, S100A9, CHN2, SCN9A, SGPL1, HTR2C, P2RX5, LAPTM4B, CFH, MEF2C, MYL4, FN1, CCNG1, TDRD6, RHCE, NGF, CNTNAP3C, PIPOX, TAL1, RABGAP1, NAALAD2, PEX16, STAT3, ARMCX4,
AKAP12, ARFRP1, DST, CYP24A1, CD72, KHDRBS3, GNAS, MAMDC2, DUSP3, RALGPS2, SMARCD3, BMPR1A, TBX21, RIPPLY3, RAB32, TRIB2, CXCL1, PACSIN2, BEX1, TRIM10, BEX2, VWA3B, CHI3L1, MED8, MPPE1,
RASA4B, HAUS7, AZGP1, FOLR3, ATP2C1, PF4V1, TMEM204, TMEM200A, BST1, PLA2G4A, LPIN1, MYB, CFD, EARS2, SELL, ALDH1A3, CNTNAP3B, UVRAG, GZMA, ALDH3A2, C1QB, ARHGAP4, FCHO1, DCUN1D1, ADAM15,
LILRA5, CXCL3, CNTNAP3, PIK3C2B, JUN, PTGDS, MAP1A, EMID1, VAV2, SHROOM1, SPOCK2, DPH2, PF4, ANPEP, GABRR2, TMEM40, CLDN10, DRAM1, CCNB2, BCL7A, RHD, ST8SIA1, CRHBP, FAM174B, NAE1,
UROD, HLF, TFEB, HACD2, SGCE, MAL, CCR2, CD19, RPA2, FOLR2, MINPP1, CCNE1, MAD2L1, TUBB6, ALDOC, CD70, SLC29A1, DNAJC10, PREX2, RASA4, CXCL2, PKHD1L1, EXT1, NKG7

Gene list: PMC5550424-41467 2017 212 MOESM4 ESM.xlsx-Hematlas-Genesets-ZNF117 ZNF117
Study: PMC5550424
